Organism: Homo sapiens
Source: ChEA3 tissue library, upper GI
Content: genes co-expressed with the factor in samples of this tissue

Co-expressed genes (300):
COX6CP7, OR10P1, OR6C74, CTD-2611O12.6, XXBAC-BPG111L9.11, RP11-429P7.1, RP6-43L17.2, RP11-188P8.3, SLC9B1P1, RP11-90P16.1, GS1-69O6.1, BNIP3P19, MRPS16P3, RP11-12D5.5, XKRYP4, XKRYP5, DYNLT3P2, OR5M11, NEK2P2, RP11-643A5.1, EIF4E1B, RP11-162D9.1, TRIM60P13, MIX23P5, ZNF736P4Y,
UBTFL5, RP11-183E9.2, RP11-241K18.2, OR5AC2, OR2AG1, RP11-511P7.4, AL672296.1, RP11-2L13.1, CENPUP1, IGHV3OR16-15, ZNF736P6Y, OR9S24P, GPR139, IGKV2D-38, RP11-567B20.1, MRPS33P3, RP3-469D22.1, RP11-368M16.5, OR5AK2, RP11-323I14__A.1, RP11-671E7.1, SOCS5P3, TAAR8, TRIM64B, TRAV22,
OR7E116P, RP11-46I8.1, CEACAMP5, RP11-440D17.6, NF1P1, EIF1P6, OCSTAMP, OFD1P2Y, AC104651.3, RP11-19P22.2, NANOS2, CTB-1144G6.5, MTND4P11, TRIM80P, RBM22P1, RP11-434I12.5, RP11-146E23.2, RP11-91P24.1, RPSAP72, VN1R42P, LA16C-60G3.7, OR5B3, GLOD5, RP11-339A11.1, RP11-9M16.3,
OR2H1, GAGE2E, RP13-213K19.1, SST, OR7E111P, GPR42, MTCO3P42, FNDC3CP, RP3-395C13.1, CTC-224D3.1, RPL7P30, SLC9B1P3, RP11-428G5.1, RP11-244N20.7, RP11-334E6.2, MICOS10P2, AC007136.1, RP11-114H24.4, RP11-471G13.2, MTND3P19, FAM166AP3, AC007618.3, POTEA, MTND4P10, MMD2,
PPIAP30, RP11-326L17.1, RPF2P1, MED15P1, RP11-704M14.2, TMEM207, RP11-123C21.3, RP3-406A7.1, RP11-12A20.12, RPS3AP39, RP11-34H11.6, AC007390.4, HMGB1P36, RP11-350O14.18, MFRP, BOLA2P1, AC002310.10, CIDEA, RP11-108A14.2, AC017079.3, RP11-739N20.3, TOMM22P3, RP5-1106H14.1, KLF15, RP13-977J11.5,
RP11-105L10.1, TAF9P1, TAF9P2, CYCSP53, AC138744.2, VCX, AF213884.1, SALL1P1, SNRPCP2, AC011431.1, LSM1P2, COX5AP2, PGAM4P2, H2BC1, RP11-1134I14.4, RP11-736G13.2, CACYBPP3, AC063956.1, AC063956.2, PPIAP27, RP11-586K12.5, OR4K17, TRAV32, RP11-515C16.7, RP11-744O11.2,
RBMY1A1, CDY22P, RP11-161N3.3, LL0XNC01-177E8.2, DEFB108A, BLOC1S2P1, RP11-101E19.7, OR10Z1, SPANXN2, OOSP1P2, RP11-164N20.2, ADAM20P2, CDK5P1, YWHAQP9, RP11-967K21.2, ATP5MC1P1, OR13C3, ARF1P1, RP13-122B23.9, COX6CP11, OR11K1P, RP11-654F3.1, CST9L, RP3-477M7.6, HSFY4P,
OR11L1, RBMY2UP, MTND1P27, PRAMEF31P, KRTAP4-5, RBMS2P1, CLEC2A, RP11-263C16.2, RPS26P43, LARP7P1, LRRC30, ZDHHC20P2, RP11-196G18.1, CRH, DSCR4, FRG2FP, RP4-717M23.2, GDF2, VDAC1P3, AZU1P1, OR5AP2, OR52B6, RP11-402D21.3, KLF4P1, PSMA6P3,
SLC25A6P6, WFDC10A, RP11-163O19.3, SUCLA2P2, CTB-147N14.7, RP6-166C19.16, COX6CP8, RP5-905H7.4, RP11-416K24.1, RP11-215G15.4, UCP1, RP11-541H12.1, OR52P1, RP11-217F16.1, PRAMEF13, GNG5P5, NEU2, MRPS21P7, GAGE12B, AL121578.5, SPATA31A3, RP11-560A7.1, DUX4L45, GAPDHP57, TRIM43B,
OR7E86P, RP11-673D15.8, PSMC1P6, PCMTD1P1, RP11-497K15.1, TOMM22P2, RP11-2H8.3, PRSS41, TEX14, CTD-2126E3.5, RP11-215H18.5, OR8A1, RP11-1109M24.15, TRAV36DV7, RP11-804M7.2, EEF1GP6, SRMP1, PPBPP1, KRTAP4-7, TRIM43CP, AC138623.1, ZP1, RP11-553E24.1, RP11-96L14.8, OR10K1,
FMO10P, OR9M1P, MTCO3P27, OR7L1P, RBMY1HP, PIN1P1, TSPY21P, MTCO3P44, RP11-536C10.2, OR4D2, UGT2B11, AC007967.4, RP11-80N2.2, RP5-905H7.6, AC139712.1, NDUFA3P4, RP11-237P21.1, RP11-380D15.2, TEDDM2P, RP11-351I24.3, RP11-395B20.2, KRTAP10-11, CTD-2057J6.1, AC134915.1, VN1R33P,
CTD-2356P16.6, MORF4L1P7, MTND5P22, RP11-421N10.1, BOLA3P2, DNM1P30, OR5D2P, RP11-790I12.6, RP4-801G22.3, FARSBP1, METTL21AP1, HTR3C, RP11-472E5.3, RP11-308D16.1, TSPY10, RP11-811O14.1, OFD1P12Y, ZNF123P, PRAMEF10, KRTAP10-1, AP000351.4, AC002523.1, AC003958.6, MAS1LP2, RP4-813F11.3

Transcription factor: FOXR1 (forkhead box R1)
